regulation of response to cytokine stimulus
Homo sapiens, Harmonizome dataset GO Biological Process Annotations 2025

Any process that modulates the rate, frequency, or extent of a response to cytokine stimulus. (Gene Ontology, GO_0060759)

Link: http://amigo.geneontology.org/amigo/term/GO:0060759
Set type: biological process
Association: gene-biological process associations from curated gene annotations
Measurement: association by literature curation

Genes (17):
- APOA1 (apolipoprotein A1)
- CD24 (CD24 molecule)
- DHX9 (DExH-box helicase 9)
- IFIH1 (interferon induced with helicase C domain 1)
- IRAK1 (interleukin 1 receptor associated kinase 1)
- IRAK2 (interleukin 1 receptor associated kinase 2)
- KLF4 (KLF transcription factor 4)
- LRRC70 (leucine rich repeat containing 70)
- MAP2K5 (mitogen-activated protein kinase kinase 5)
- MAPK7 (mitogen-activated protein kinase 7)
- MAVS (mitochondrial antiviral signaling protein)
- PARP9 (poly(ADP-ribose) polymerase family member 9)
- RIGI (RNA sensor RIG-I)
- SH2B3 (SH2B adaptor protein 3)
- TAF9 (TATA-box binding protein associated factor 9)
- TLE5 (TLE family member 5, transcriptional modulator)
- WNT5A (Wnt family member 5A)
